Organism: Homo sapiens
Source: CellMarker 2.0
Tissue: Esophagus
Condition: Esophageal Squamous Cell Carcinoma

Marker genes (6):
- FN1 (fibronectin 1): experiment (PMID 34489433)
- COL3A1 (collagen type III alpha 1 chain): experiment (PMID 34489433)
- COL1A1 (collagen type I alpha 1 chain): experiment (PMID 34192657, 34489433)
- COL1A2 (collagen type I alpha 2 chain): experiment (PMID 34489433)
- DCN (decorin): experiment (PMID 34192657, 34489433)
- COL6A1 (collagen type VI alpha 1 chain): experiment (PMID 34489433)

Cell type: Fibroblast, Esophagus, Esophageal Squamous Cell Carcinoma
Cell Ontology: CL:0000057
Papers: Dissecting the single-cell transcriptome network underlying esophagus non-malignant tissues and esophageal squamous cell carcinoma. EBioMedicine 2021 (PMID 34192657) | Dissecting esophageal squamous-cell carcinoma ecosystem by single-cell transcriptomic analysis. Nature communications 2021 (PMID 34489433)
